# Intermediate filaments (subcellular location)

Organism: Homo sapiens
Source: Human Protein Atlas

Genes (147):
- ABL2 (ABL proto-oncogene 2, non-receptor tyrosine kinase)
- ACTMAP (actin maturation protease)
- ADAMTS3 (ADAM metallopeptidase with thrombospondin type 1 motif 3)
- APOBEC3C (apolipoprotein B mRNA editing enzyme catalytic subunit 3C)
- ARL11 (ARF like GTPase 11)
- BCAS4 (breast carcinoma amplified sequence 4)
- BICDL2 (BICD family like cargo adaptor 2)
- C19orf25 (chromosome 19 open reading frame 25)
- C1orf141 (chromosome 1 open reading frame 141)
- C1orf159 (chromosome 1 open reading frame 159)
- C6orf52 (chromosome 6 open reading frame 52)
- CCDC125 (coiled-coil domain containing 125)
- CHID1 (chitinase domain containing 1)
- CLK3 (CDC like kinase 3)
- COL9A3 (collagen type IX alpha 3 chain)
- CRP (C-reactive protein)
- CRTAP (cartilage associated protein)
- DDX60 (DExD/H-box helicase 60)
- DES (desmin)
- DISC1 (DISC1 scaffold protein)
- DMRTC1 (DMRT like family C1)
- DMRTC1B (DMRT like family C1B)
- DOLPP1 (dolichyldiphosphatase 1)
- DTNA (dystrobrevin alpha)
- DVL3 (dishevelled segment polarity protein 3)
- EIPR1 (EARP complex and GARP complex interacting protein 1)
- EPPK1 (epiplakin 1)
- EVPL (envoplakin)
- EXD2 (exonuclease 3'-5' domain containing 2)
- FAIM2 (Fas apoptotic inhibitory molecule 2)
- FAM131C (family with sequence similarity 131 member C)
- FAM174B (family with sequence similarity 174 member B)
- GFAP (glial fibrillary acidic protein)
- HOXA13 (homeobox A13)
- HSDL1 (hydroxysteroid dehydrogenase like 1)
- INA (internexin neuronal intermediate filament protein alpha)
- KATNAL2 (katanin catalytic subunit A1 like 2)
- KBTBD11 (kelch repeat and BTB domain containing 11)
- KCTD9 (potassium channel tetramerization domain containing 9)
- KIAA1549 (KIAA1549)
- KRT13 (keratin 13)
- KRT14 (keratin 14)
- KRT15 (keratin 15)
- KRT16 (keratin 16)
- KRT17 (keratin 17)
- KRT19 (keratin 19)
- KRT2 (keratin 2)
- KRT20 (keratin 20)
- KRT23 (keratin 23)
- KRT24 (keratin 24)
- KRT35 (keratin 35)
- KRT4 (keratin 4)
- KRT5 (keratin 5)
- KRT6A (keratin 6A)
- KRT6B (keratin 6B)
- KRT6C (keratin 6C)
- KRT7 (keratin 7)
- KRT74 (keratin 74)
- KRT8 (keratin 8)
- KRT80 (keratin 80)
- LYLDT1 (lysosomal-lipid droplet tether 1)
- MARVELD3 (MARVEL domain containing 3)
- MDN1 (midasin AAA ATPase 1)
- MIEF1 (mitochondrial elongation factor 1)
- MMP14 (matrix metallopeptidase 14)
- MOB3A (MOB kinase activator 3A)
- MOB3B (MOB kinase activator 3B)
- MOB3C (MOB kinase activator 3C)
- MTRR (5-methyltetrahydrofolate-homocysteine methyltransferase reductase)
- NDOR1 (NADPH dependent diflavin oxidoreductase 1)
- NEFL (neurofilament light chain)
- NEFM (neurofilament medium chain)
- NES (nestin)
- NOL9 (nucleolar protein 9)
- NRAP (nebulin related anchoring protein)
- OTUD3 (OTU deubiquitinase 3)
- PAFAH1B3 (platelet activating factor acetylhydrolase 1b catalytic subunit 3)
- PELI1 (pellino E3 ubiquitin protein ligase 1)
- PELI2 (pellino E3 ubiquitin protein ligase family member 2)
- PFDN5 (prefoldin subunit 5)
- PGM2 (phosphoglucomutase 2)
- PHACTR4 (phosphatase and actin regulator 4)
- PKN2 (protein kinase N2)
- PLEC (plectin)
- PP2D1 (protein phosphatase 2C like domain containing 1)
- PRKCE (protein kinase C epsilon)
- PTPN18 (protein tyrosine phosphatase non-receptor type 18)
- PTPRE (protein tyrosine phosphatase receptor type E)
- RBM23 (RNA binding motif protein 23)
- RESF1 (retroelement silencing factor 1)
- RUNDC3B (RUN domain containing 3B)
- RWDD4 (RWD domain containing 4)
- S100A8 (S100 calcium binding protein A8)
- S100A9 (S100 calcium binding protein A9)
- SBF2 (SET binding factor 2)
- SEC62 (SEC62 preprotein translocation factor)
- SEMA6A (semaphorin 6A)
- SESTD1 (SEC14 and spectrin domain containing 1)
- SFRP2 (secreted frizzled related protein 2)
- SH3RF1 (SH3 domain containing ring finger 1)
- SIK2 (salt inducible kinase 2)
- SIRAL2 (SIR2 antiphage like 2)
- SLC10A3 (solute carrier family 10 member 3)
- SLC16A8 (solute carrier family 16 member 8)
- SLC1A6 (solute carrier family 1 member 6)
- SLC25A48 (solute carrier family 25 member 48)
- SLC31A2 (solute carrier family 31 member 2)
- SLC5A7 (solute carrier family 5 member 7)
- SPIRE2 (spire type actin nucleation factor 2)
- SRMS (src-related kinase lacking C-terminal regulatory tyrosine and N-terminal myristylation sites)
- SRRM3 (serine/arginine repetitive matrix 3)
- STK3 (serine/threonine kinase 3)
- STX19 (syntaxin 19)
- SYCE1L (synaptonemal complex central element protein 1 like)
- SYNE2 (spectrin repeat containing nuclear envelope protein 2)
- SYNGAP1 (synaptic Ras GTPase activating protein 1)
- SYNM (synemin)
- TBC1D16 (TBC1 domain family member 16)
- TMEM131 (transmembrane protein 131)
- TMEM81 (transmembrane protein 81)
- TNNI2 (troponin I2, fast skeletal type)
- TRIM29 (tripartite motif containing 29)
- TRIM32 (tripartite motif containing 32)
- TRIM52 (tripartite motif containing 52)
- TTC4 (tetratricopeptide repeat domain 4)
- UAP1L1 (UDP-N-acetylglucosamine pyrophosphorylase 1 like 1)
- UNC13B (unc-13 homolog B)
- USP47 (ubiquitin specific peptidase 47)
- VDR (vitamin D receptor)
- VIM (vimentin)
- WDR37 (WD repeat domain 37)
- WDR89 (WD repeat domain 89)
- ZBTB35 (zinc finger and BTB domain containing 35)
- ZDHHC12 (zDHHC palmitoyltransferase 12)
- ZFC3H1 (zinc finger C3H1-type containing)
- ZFP36 (ZFP36 zinc finger CCCH-type)
- ZFTA (zinc finger translocation associated)
- ZIK1 (zinc finger protein interacting with K protein 1)
- ZKSCAN5 (zinc finger with KRAB and SCAN domains 5)
- ZNF132 (zinc finger protein 132)
- ZNF189 (zinc finger protein 189)
- ZNF404 (zinc finger protein 404)
- ZNF557 (zinc finger protein 557)
- ZNF573 (zinc finger protein 573)
- ZNF619 (zinc finger protein 619)
- ZNF774 (zinc finger protein 774)
- ZNF880 (zinc finger protein 880)
